Organism: Homo sapiens
Source: Harmonizome dataset DisGeNET Gene-Phenotype Associations
Set type: phenotype
Association: gene-phenotype associations curated from genetic association studies
Measurement: genetic association by data aggregation from genome-wide association and other genetic association studies

Genes (24):
ANG STAT3 MC2R IL6 CPB2 MT1A DDIT3 HIF1A MC1R TFRC IL6R MC5R IL18 MT2A STAT5B TNF CEBPA MC4R NCOR1 MC3R PPARD EPO TF ASS1

Gene set: Acute-Phase Reaction
Link: https://www.disgenet.org/browser/0/1/0/C0001349
